OVCAR-5
Homo sapiens, Harmonizome dataset COSMIC Cell Line Gene Mutation Profiles

Set type: cell line
Association: gene-cell line associations by mutation of gene in cell line
Measurement: gene mutation by data aggregation

Genes (263):
PLVAP, EMILIN3, C2, TTLL12, NEB, LHX4, ESS2, CREBBP, DLK2, IGF2-AS, GPR137C, SLCO5A1, DYNC1H1, TMEM221, MYCBPAP, ST6GAL2, LRP1B, CDH2, INPP5F, CDK5RAP2, RNF43, STIM1, PKMYT1, CES1, LRRC17,
FCGBP, FARP1, MYOG, OR7G1, TECTA, ADORA2A, CASP8AP2, TTLL7, ECEL1, RUBCN, CTNNA2, NAV1, FOS, BAIAP2, FBXW5, TNXB, CCRL2, EXO1, BRPF1, PHKB, HSPG2, AKAP11, ACSS1, CAPN13, F5,
CFAP36, ARFGEF1, GPR45, FILIP1, OR8U3, LRRC63, ATP6V1C1, ZNF252P, SCN1A, RET, GLUL, TTPAL, ANK3, MAG, ADGRB1, MUC19, FAT3, ASB6, PABPC3, F8, PREPL, ANKRD11, HEPACAM2, MUC12, FAM153A,
CFH, UBE3B, NIN, TAX1BP1, CENPT, CNTLN, SPTLC3, PCDHB6, TGFBR2, DYNC2I1, ZNF713, DMBT1, PARD6A, YME1L1, SNPH, TMEM255A, MAGEA4, ANKRD13D, SYT16, MYH15, DNAAF11, STUB1, EP300, PBRM1, OVCH1,
SART3, ERF, TMEM150C, SERPINA4, MDGA1, RXFP2, NANP, TPTE2, SLC5A5, FAM135A, PLIN1, CEP290, DYSF, CHD8, ARRDC4, MLIP, ARHGEF4, MTHFD2L, IL1B, ALS2, UACA, CATSPER4, TTN, PDZD7, UNK,
NPR2, DYNC2H1, SIRPA, NBPF14, APOL5, MBNL2, TTI1, MYCBP2, ZNF729, COL2A1, PKN1, LAMA5, DNPEP, EBF3, MUC4, DNMT3B, TRAP1, BICD1, C1QB, GPR37, FLT4, PCLO, MEP1A, NPHS1, C2CD5,
CROT, ACSS2, PCYT1A, ANO2, PSPH, DESI1, REEP6, SETDB1, GULP1, GCM2, ERCC2, MBOAT2, EPHA8, RGS22, NAV2, URB2, DRGX, FBN1, GIMAP6, ADD3, PRSS23, RECK, CACNA2D3, CACNA2D4, TAAR6,
PRKCA, MAGEE2, RIPK2, DNAH9, HRNR, GARRE1, NPAT, HLA-DRB1, PHACTR2, ZP2, SCN2A, OR1S2, KMO, NAA16, CARM1, CNTN4, KRAS, IQCB1, MXRA5, FMN1, RSU1, ATAD5, PTPRD, HOXA5, NF1,
KDM4D, KIAA1549, KATNIP, CASP8, PABPC5, BAIAP2L1, OR10G2, CDH11, ARHGEF26, PNPO, ZNF66, TYR, LY6G5B, AMPD1, PKD2L1, NAF1, ADAMTSL2, UBASH3A, SACS, ADGRG3, ZNF710, DVL1, DCP1A, PCDHGB6, GPRC5C,
OR51M1, TGM3, LRRC46, NPTX1, MTMR4, PIEZO2, ATP6V1B1, UBL3, GPR108, DUSP11, FCGR2A, RALGAPB, AGO2, JPH3, ODAD2, ADAD2, DNAAF4, DMD, RAB28, CNGB3, ZNF814, ERO1A, UAP1L1, PLXNA1, MAGEA9B,
KRT6A, SHROOM4, TOGARAM2, ARFGEF2, LRFN2, LTF, NOL8, AQP4, PPP2R5B, TIAM2, LAMC3, ENTPD4, TRPM4
